# Aniridia

Organism: Homo sapiens
Source: Enrichr library Rare Diseases GeneRIF ARCHS4 Predictions
Set type: genes associated with a disease
Resource: https://www.ncbi.nlm.nih.gov/gene/about-generif

Genes (200):
ABL1, ABTB2, AC079776.4, ACCSL, ACTL8, ACVR1B, ADAMTS7, ADGRL2, AFDN, AGAP1, ALDH7A1, ALOXE3, AMOTL1, ARHGAP39, ARHGAP5, ARHGEF12, ARHGEF17, B4GALT2, BCAR1, BOD1, C11orf40, CALD1, CAMSAP1, CAMSAP2, CBARP,
CD276, CDC42BPB, CDON, CERS3, CHD7, CHPF, CKAP4, CMTM4, CNOT12, COL9A3, CRYBG3, CSNK1E, CTNNA1, CTNND1, DAB2IP, DAG1, DENND2B, DMKN, DOCK1, DSP, DST, EBLN1, EFNB1, EFS, FAM13A,
FBXL7, FERMT2, FGFR1, FIGLA, FKBP10, FZD2, FZD8, GAS1, GDF9, GEMIN5, GJB2, GJB6, GLI2, GLI3, GPC1, GPR107, GRHL3, HOMER1, ILDR2, IRS1, ITGB5, KDELR1, KIAA1549L, KIRREL1, KPNA7,
KRT16P6, LAMB2, LAMC1, LGALS7, LGR4, LIMA1, LRP2, LRRC17, LYPD3, LZTS2, MEGF8, METRN, MKRN6P, MPDZ, MXRA7, MYH10, NAV2, NCKAP1, NECTIN2, NEO1, NEUROD4, NFATC4, NLRP11, NLRP13, NLRP4,
NLRP5, NLRP9, NOTCH3, NT5DC2, NXN, OBSL1, OOEP, PABPN1L, PADI6, PALLD, PARD3, PARVA, PCARE, PCDH7, PCGF2, PDE8B, PGRMC2, PHF13, PHLDA3, PKDCC, PLXNA1, PROSER1, PSEN2, PTMS, PTPN13,
PTPN14, PTPN21, PTPRF, PXDN, RAI14, RASSF8, RCOR2, REC114, RORB, RP11-692M12.5, RPL12P35, SACK1G, SALL2, SAMD4A, SASH1, SDC2, SEPTIN10, SERPINH1, SFRP1, SFRP2, SH2D4A, SH3BP4, SH3PXD2B, SHROOM3, SIX5,
SLC12A4, SLC1A7, SLURP1, SMO, SNX33, SORCS2, SORT1, SPINK5, SPRR1A, SPRR1B, SSX5, SYDE1, TAGLN, TANC1, TBC1D16, TEAD1, TEAD3, TECTA, TENM3, TENT4A, TJP1, TOMM70, TPM1, TPRXL, TRIM29,
TRIM77, TSPAN18, TTYH3, TUBB7P, TUBB8, TUBB8B, TUBB8P4, TUBB8P7, TUBBP5, WASF3, WEE2, YAP1, ZAR1, ZAR1L, ZCCHC14, ZFYVE9, ZHX3, ZNF219, ZNF503, ZNF618, ZNF703, ZNF704, ZNF840P, ZP2, ZP4
